Organism: Xenopus laevis
Source: Gene Ontology annotations
Aspect: molecular function
Evidence codes: IEA electronic annotation

Genes annotated directly (1):
- dhtkd1.L: enables, IEA

GO term: 2-oxoadipate dehydrogenase activity
Catalysis of the reaction: 2-oxoadipate + H+ + N(6)-[(R)-lipoyl]-L-lysyl-[dihydrolipoyllysine-residue succinyltransferase] = CO2 + N(6)-[(R)-S(8)-glutaryldihydrolipoyl]-L-lysyl-[dihydrolipoyllysine-residue succinyltransferase].
Identifier: GO:0160166
Parent terms: is a oxidoreductase activity, acting on the aldehyde or oxo group of donors, disulfide as acceptor
